# immunodeficiency 106, susceptibility to viral infections

Organism: Homo sapiens
Source: GenCC gene-disease validity submissions

Genes (1):
- IFNAR1 (interferon alpha and beta receptor subunit 1): definitive (autosomal recessive, ClinGen) PMID:2153461 PMID:7479980; strong (autosomal recessive, Labcorp Genetics (formerly Invitae)) PMID:23721943 PMID:29106381; strong (autosomal recessive, PanelApp Australia) PMID:31270247 PMID:35442418

Identifier: MONDO:0030970
